ZNF556 (zinc finger protein 556)
Homo sapiens, ChEA3 tissue library, endocrine glands

Content: genes co-expressed with the factor in samples of this tissue

Co-expressed genes (300):
ZBTB8B, AL354828.2, ZNF793, FAM221A, C5orf63, ZNF850, RP5-1000K24.2, SLC24A2, ZNF382, NEUROD1, SHOX, TCF23, MTND6P3, CFAP74, MTCO1P2, SLC13A5, IGHVII-30-43, OR3B1P, OR51V1, DUSP21, RP11-1137G4.5, KRTAP9-2, NPM1P40, CRPP1, CLPTM1LP1,
RP3-358H7.1, RP13-177J6.4, DUX4L25, GS1-54N10.1, NDUFA5P7, OR7A18P, OR9G1, RP13-644M16.2, UBQLN1P1, RP11-583F24.6, RP11-384D10.1, CTD-2197M16.1, RP11-321E2.11, IGLVV-66, ARAFP3, OR1A2, UGT2A3P7, IGKV3OR2-5, AP000648.3, RNF152, METTL2A, ZC3H8, OR5W2, OR4Q2, LCE2D,
ZNF3, MTND4LP20, RPL9P15, MTCYBP5, FAM90A6P, KRTAP9-8, MED28P5, MED6P1, OR8H1, RP11-291O7.1, SOCS2P1, AC005178.1, AGGF1P9, KRTAP15-1, RP5-1068H6.1, AC011753.6, SSU72L3, AC106901.1, RP11-421N10.1, RP11-684B20.1, BOD1P2, LLPHP1, SAPCD2P2, CYP2C58P, AGGF1P7,
OR4E1, OR52E3P, OR5AP1P, AE000660.21, RP11-72M10.5, RP11-468N14.10, RP11-344G13.2, ZNF280B, U82671.8, RP11-500M10.1, ATP6V0E1P4, OR6C75, RP11-617O8.1, OR7G2, RP11-361A21.3, RP11-351E7.2, MARK2P10, KRTAP19-4, OR4C50P, OR51N1P, RP11-33E15.1, MSRB1P1, RP11-286H14.2, OR2G2, FTLP18,
RBM22P12, AC005609.2, DEFB108D, OR5AC2, PAXBP1P1, PGAM1P13, RCC2P2, RP1-300I2.3, RP11-167H9.1, RP11-350G8.4, RP11-402G3.6, RP11-402P6.6, RP11-432M8.14, RP13-34L8.7, RP13-359K18.1, SLC2A13P1, RP11-323C15.1, AC037482.2, GU182343.1, GRAMD4P5, NR1H5P, CH507-254M2.5, RP3-437C15.2, RP11-378N18.1, LRRC34P2,
NDUFS5P6, RP11-432M8.10, RP11-662I13.1, RP4-657M3.2, RP11-767C4.1, OR4A11P, OR10AG1, RP11-118H4.3, BTBD7P2, AC098817.5, RP11-598F17.2, UBE2V1P4, OR4S1, RP11-280K24.6, RP11-346K17.3, MRPL20P1, RP11-630H24.4, AC004987.10, ELK1P1, RP11-108M12.2, OR4X1, RP11-157E21.3, BNIP3P2, CTD-2345H1.1, DRAXINP1,
SLC20A1P3, CIR1P3, CTD-2011G17.1, RP11-303G3.10, RP11-149P14.1, PGBD4, RP1-21P18.1, OR5BE1P, OR4P4, AC073465.2, AC236040.1, OR5AS1, RP11-754I20.1, AC092578.1, AZU1P1, OR10C1, PRAMEF32P, RP11-12P19.2, RP11-441A11.1, RP11-228O6.2, AC083939.1, IGKV3-31, MTND6P14, RP1-281E18.1, RP1-91N13.1,
RP11-932O9.3, HNRNPDLP3, RP11-25P11.2, MTND1P26, SIGLEC30P, NANOGP3, RP11-1277H1.3, AC010468.3, OR4A9P, RP11-360K13.2, AC012075.1, DUXAP6, H4C7, OC90, KRTAP4-2, LCE3E, RP11-24P24.1, KRT128P, RP11-388E23.4, MTND6P17, OR4C11, OR51H2P, CYCSP44, MTCO3P4, RP11-348M3.6,
RP11-485B17.12, RP11-75N20.2, RP11-796L2.1, RP11-140I16.2, XTBD1P3, IGKV2D-38, AC008984.5, CTC-461H2.3, DEFA11P, FABP12P1, IGHVII-65-1, KRTAP9-3, PTP4A1P5, RBMY1A3P, RP11-499P1.1, RP11-587P21.1, RP11-5K16.3, RP11-670N15.2, RP11-672A2.7, RP11-864G5.8, RP13-324D24.1, SEPTIN14P17, SLC2AXP1, TUBBP11, XXBAC-BPG13B8.11,
AC104843.4, RP1-203C2.2, HMGN1P32, LLNLF-191E4.2, MTND2P25, RP11-344N17.9, OR51P1P, PRSS58, CLUHP11, RP11-782E2.2, DUX4L13, AP000350.7, KRTAP3-4P, PIGFP3, RP11-248B24.5, TXNP7, RP11-738O11.9, OR4C48P, CH17-232I21.1, RP5-1046G13.2, CTD-2613O8.1, RP11-622A1.1, RP5-1004I9.2, OR52A1, RP11-460E7.9,
RP11-529A4.16, OR4A15, RP3-491M17.1, AC009237.6, OR5BN2P, ARL2BPP7, CTD-2027G2.1, DYNLL1P5, MRPS36P3, PTMAP6, RP11-132E11.3, RP11-380I20.2, RP11-390F10.3, RP11-432L12.1, RPS26P24, CRIPTOP1, CFTRP3, CH507-236L23.4, RP11-341G2.3, RP11-161P17.2, OR8J1, UBE2Q2P8, RP11-419L9.1, RP11-56P9.8, RARRES2P8,
AC008173.1, RP11-557C9.3, ARAFP2, CTD-2356P16.6, AC007274.2, AC008746.9, AC009237.13, AC009494.3, AC013269.5, AC018892.8, AC097499.2, AL591704.9, CDY12P, CDY13P, CDY14P, CDY23P, CHEK2P4, CUX2P1, DEFB117, FAM8A5P, GS1-115M3.4, H2ACP1, HNRNPDP2, MTND3P24, MTND5P34
